Phenotype: lateral forebrain bundle
Species: Danio rerio
Database: ZFIN single-gene phenotypes, by affected structure or process
Description: In the adult bilaterally paired compact tract located lateral to the medial forebrain bundle that extends to the diencephalon. Formed from several fascicles that  originate in the precommissural telencephalon and converge rostrocaudally.  In the seven day old fish bilaterally paired bundle that runs caudally from the anterior commissure to the forebrain. In the caudal diencephalon the bundle divides into two parts. The thinner part runs more laterally and ventrally, and the thicker part was located more medially and dorsally. Both bundles run in the caudal direction toward the cranial wall of the lateral recess of  the diencephalic ventricle, where they apparently exchange some fibers. Then, they continue in the caudal  direction, surrounding the lateral recess from the ventral and dorsal side, and meet close to the caudal wall of lateral recess at the level of the commissure of the posterior tuberculum.
Identifier: ZFA:0007012
Synonyms: fasciculus lateralis telencephali; lateral forebrain bundles
Parent terms: is a white matter; part of forebrain
Aspect: zebrafish anatomy

Genes whose perturbation gives this phenotype (1):
- kiss2 (kisspeptin 2): (absent) kiss2<tlv10/tlv10> ZDB-PUB-200530-14
